fatty acid synthase complex
Canis lupus familiaris, Gene Ontology annotations

A multienzyme complex that catalyses the synthesis of fatty acids from acetyl CoA.

Identifier: GO:0005835
Synonyms: cytosolic FAS complex; cytosolic fatty acid synthase complex; cytosolic type I FAS complex; cytosolic type I fatty acid synthase complex; FAS complex; fatty acid synthetase complex
Parent terms: is a intracellular protein-containing complex; is a catalytic complex
Aspect: cellular component
Evidence codes: IEA electronic annotation

Genes annotated directly (1):
- FASN (fatty acid synthase): part of, IEA
